Compounds and their targets, Probes & Drugs
Organism: Homo sapiens

PD169274: FLT3 (covalent; biochemical pActivity 5.72)
PD169253: FLT3 (covalent; biochemical pActivity 5.73)
PD139230: FLT3 (covalent; biochemical pActivity 5.74)
PD169289: FLT3 (covalent; biochemical pActivity 5.75)
PD169245: FLT3 (covalent; biochemical pActivity 5.78)
PD169268: FLT3 (covalent; biochemical pActivity 5.82)
PD169270: FLT3 (covalent; biochemical pActivity 5.82)
PD169322: FLT3 (covalent; biochemical pActivity 5.82)
PD139234: FLT3 (covalent; biochemical pActivity 5.87)
PD169244: FLT3 (covalent; biochemical pActivity 5.87)
PD169292: FLT3 (covalent; biochemical pActivity 5.87)
PD169308: FLT3 (covalent; biochemical pActivity 5.87)
PD169262: FLT3 (covalent; biochemical pActivity 5.89)
PD139229: FLT3 (covalent; biochemical pActivity 5.9)
PD169267: FLT3 (covalent; biochemical pActivity 5.91)
PD169358: FLT3 (covalent; biochemical pActivity 5.92)
PD169320: FLT3 (covalent; biochemical pActivity 5.94)
PD138991: FLT3 (covalent; biochemical pActivity 5.95)
PD169297: FLT3 (covalent; biochemical pActivity 5.99)
PD169357: FLT3 (covalent; biochemical pActivity 5.99)
PD139232: FLT3 (covalent; biochemical pActivity 6.03)
PD169238: FLT3 (covalent; biochemical pActivity 6.04)
PD169241: FLT3 (covalent; biochemical pActivity 6.06)
PD139231: FLT3 (covalent; biochemical pActivity 6.09)
PD169295: FLT3 (covalent; biochemical pActivity 6.09)
PD169234: FLT3 (covalent; biochemical pActivity 6.12)
PD169327: FLT3 (covalent; biochemical pActivity 6.13)
PD169239: FLT3 (covalent; biochemical pActivity 6.21)
PD169235: FLT3 (covalent; biochemical pActivity 6.32)
PD169243: FLT3 (covalent; biochemical pActivity 6.36)
PD169240: FLT3 (covalent; biochemical pActivity 6.39)
PD169293: FLT3 (covalent; biochemical pActivity 6.39)
PD169319: FLT3 (covalent; biochemical pActivity 6.47)
PD169237: FLT3 (covalent; biochemical pActivity 6.48)
PD235027: FLT3 (covalent; biochemical pActivity 6.59)
PD169242: FLT3 (covalent; biochemical pActivity 6.62)
PD169236: FLT3 (covalent; biochemical pActivity 6.7)
PD169269: FLT3 (covalent; biochemical pActivity 6.7)
PD169296: FLT3 (covalent; biochemical pActivity 6.72)
PD169231: FLT3 (covalent; biochemical pActivity 7.99)
